choline transport
Mus musculus, Gene Ontology annotations

The directed movement of choline into, out of or within a cell, or between cells, by means of some agent such as a transporter or pore. Choline (2-hydroxyethyltrimethylammonium) is an amino alcohol that occurs widely in living organisms as a constituent of certain types of phospholipids and in the neurotransmitter acetylcholine.

Identifier: GO:0015871
Parent terms: is a nitrogen compound transport
Aspect: biological process
Evidence codes: IBA biological aspect of ancestor; IDA direct assay; IEA electronic annotation; IMP mutant phenotype; ISO sequence orthology; ISS sequence or structural similarity

Genes annotated directly (11):
- Slc44a1 (solute carrier family 44, member 1): acts upstream of or within, IDA PMID:15474312 | involved in, IMP (occurs in brain) PMID:19519661; ISS; IBA; ISO
- Slc22a1 (solute carrier family 22 (organic cation transporter), member 1): involved in, IDA PMID:35469921; IEA; ISO
- Slc5a7 (solute carrier family 5 (choline transporter), member 7): acts upstream of or within, IMP (occurs in brain) PMID:15173594; IDA PMID:17196556 | involved in, IDA PMID:11709061; IMP PMID:15173594; IBA; ISO; 1 more
- Psen1 (presenilin 1): acts upstream of or within, IMP PMID:17196556
- Flvcr2 (feline leukemia virus subgroup C cellular receptor 2): acts upstream of or within, IMP PMID:38693257 | involved in, IDA PMID:38693257; IEA; ISO
- Slc6a8 (solute carrier family 6 (neurotransmitter transporter, creatine), member 8): involved in, IEA
- Scn4a (sodium channel, voltage-gated, type IV, alpha): involved in, ISO
- Slc35g3 (solute carrier family 35, member G3): involved in, IEA
- Slc35f4 (solute carrier family 35, member F4): involved in, ISS; ISO
- Slc44a4 (solute carrier family 44, member 4): involved in, ISS; IBA; IEA; ISO
- Flvcr1 (feline leukemia virus subgroup C cellular receptor 1): involved in, IEA; ISO

Genes annotated directly: involved in, ISS; IEA; ISO (9):
- Slc35f5 (solute carrier family 35, member F5)
- Slc44a5 (solute carrier family 44, member 5)
- Slc22a2 (solute carrier family 22 (organic cation transporter), member 2)
- Slc35f2 (solute carrier family 35, member F2)
- Slc22a3 (solute carrier family 22 (organic cation transporter), member 3)
- Slc25a48 (solute carrier family 25, member 48)
- Slc35f3 (solute carrier family 35, member F3)
- Sec14l1 (SEC14-like lipid binding 1)
- Slc44a2 (solute carrier family 44, member 2)
